Gene list: 18855877-Table2
Species: Homo sapiens
Database: Harmonizome dataset GeneSigDB Published Gene Signatures
Study: PMID:18855877
Link: http://genesigdb.org/genesigdb/signaturedetail.jsp?signatureId=18855877-Table2
Set type: PubMedID
Association: gene-PubMedID associations by PubMedID of publication reporting gene signature
Measurement: association by data aggregation

Genes (19):
- ADIRF (adipogenesis regulatory factor)
- CLCN3 (Cl-/H+ antiporter 3)
- CPD (carboxypeptidase D)
- CTNND2 (catenin delta 2)
- DKK1 (dickkopf Wnt signaling pathway inhibitor 1)
- FADS2 (fatty acid desaturase 2)
- GCLC (glutamate-cysteine ligase catalytic subunit)
- LRP5 (LDL receptor related protein 5)
- MAN1A1 (mannosidase alpha class 1A member 1)
- NDRG2 (NDRG family member 2)
- NMB (neuromedin B)
- PAM (peptidylglycine alpha-amidating monooxygenase)
- PGAM2 (phosphoglycerate mutase 2)
- PHLDA1 (pleckstrin homology like domain family A member 1)
- PPARG (peroxisome proliferator activated receptor gamma)
- PPP1R3C (protein phosphatase 1 regulatory subunit 3C)
- RNF130 (ring finger protein 130)
- SNCA (synuclein alpha)
- SOD3 (superoxide dismutase 3)
